# cholesterol transporter activity (GO:0017127)

Organism: Caenorhabditis elegans
Source: WormEnrichr library Coexpression Predicted GO Molecular Function 2018
Set type: genes predicted for the term from their co-expression with genes already linked to it

Genes (200):
abt-1, abt-5, abt-6, acdh-8, acl-13, anp-1, ant-1.3, ant-1.4, aqp-3, B0207.7, B0218.5, B0524.2, best-10, best-11, best-12, best-25, best-26, best-6, C03C10.2, C05C12.1, C06A8.6, C08F8.6, C09B9.85, C09D4.3, C10G11.8,
C14A4.13, C14C10.1, C18H7.4, C25A8.5, C26E6.1, C27A7.5, C27D6.11, C27D8.1, C28A5.6, C33F10.12, C34B2.3, C35E7.10, C49C8.1, C50F4.10, C50H2.7, C52E4.7, C55B7.10, C55C3.4, C55C3.8, C56A3.8, C56G2.5, catp-4, cbs-2, cdc-25.4, clp-3,
clp-6, cpb-1, cpb-2, cyn-2, cysl-4, D2024.1, D2045.5, dhhc-12, dot-1.3, elo-7, elo-8, exl-1, F21F3.2, F22B3.8, F23C8.7, F23C8.8, F25F2.1, F26A1.3, F26A1.4, F26E4.5, F32B4.2, F33D11.7, F35C11.3, F36H12.9, F37A4.5,
F38E1.3, F41G3.5, F53A2.11, F53C3.1, F57B9.8, F59A3.8, F59A6.4, fer-1, fog-3, frk-1, fut-5, glna-3, gskl-2, H05L14.1, hasp-2, hecw-1, his-70, hsp-4, htas-1, K06H7.8, K07A3.3, K09B11.5, K09E4.1, K11C4.1, kin-14,
kin-21, kin-24, kin-26, kin-35, kin-5, klp-17, kmo-2, M05D6.1, M7.7, marc-1, marc-2, mctp-1, mib-1, mps-3, nape-2, nkb-2, nte-2, obr-2, paf-1, pck-3, R05H5.4, R10D12.10, R11E3.1, R13H9.6, rnh-1.1,
scrm-5, scrm-6, scrm-7, scrm-8, spe-10, spe-21, spe-4, spe-41, spe-44, spe-55, spe-6, spe-8, ssp-19, str-238, sulp-6, T05A7.6, T05C12.1, T05F1.8, T06C10.3, T09B4.7, T11F8.4, T15B12.2, T19D12.5, T21G5.1, T25B9.4,
T25B9.5, tag-191, tag-314, tag-329, tag-344, tat-3, ttbk-2.1, ttbk-2.2, ttbk-8.1, ttbk-8.2, twk-37, ubc-24, uggt-2, W01B6.5, W02B12.12, W03A5.1, W03G9.5, W06F12.3, wht-4, wht-5, wht-6, wht-8, Y106G6D.4, Y106G6E.1, Y116A8C.24,
Y38H8A.4, Y39G8C.2, Y43C5B.2, Y44A6D.5, Y47G6A.13, Y52D5A.2, Y65B4A.9, Y69E1A.3, Y69F12A.1, Y71F9AL.2, Y71G12B.27, Y73B6A.1, Y92H12A.2, ZC581.2, ZC581.7, ZK177.2, ZK354.2, ZK354.6, ZK507.1, ZK507.3, ZK596.2, ZK622.1, ZK666.8, ZK945.8, ZK970.8
